uropod organization (GO:0032796)
Mus musculus, miEAA, GO Annotations indirect mature

microRNAs (4):
mmu-miR-124-3p, mmu-miR-19b-3p, mmu-miR-30e-5p, mmu-miR-320-3p
